Spondyloepimetaphyseal dysplasia with joint laxity, leptodactylic type
Homo sapiens, Orphanet rare diseases and associated genes

Spondyloepimetaphyseal dysplasia with multiple dislocations is a rare genetic primary bone dysplasia disorder characterized by midface hypoplasia, short stature, generalized joint laxity, multiple joint dislocations (most frequently of knees and hips), limb malalignment (genu valgum/varum) and progressive spinal deformity (e.g. kyphosis/scoliosis). Radiography reveals distinctive slender metacarpals and metatarsals, as well as small, irregular epiphyses, metaphyseal irregularities with vertical striations, constricted femoral necks and mild platyspondyly, among others.

Identifier: ORPHA:93360
Parent terms: is a Spondyloepiphyseal dysplasia and spondyloepimetaphyseal dysplasia; is a Primary bone dysplasia with multiple joint dislocations

Associated genes (1):
- KIF22 (kinesin family member 22): disease-causing germline mutation(s), PMID:22152677
